Transcription factor: EGR3 (early growth response 3)
Species: Homo sapiens
Database: ChEA3, ARCHS4 co-expression library
Content: the 300 genes whose expression follows the factor's most closely across public RNA-seq samples

Co-expressed genes (300):
EGR2, NR4A3, CD83, NR4A1, NFKBID, DUSP8P5, CH25H, C3AR1, CCL3, OLR1, TRIB1, GPR34, CXCL16, SLC2A5, SGK1, B3GNT5, TMIGD3, CCL3L3, TIPE3, SH2B3, KDM6B, BHLHE41, REL, PALD1, FCGR1A,
CCL4, FMNL3, TREM2, CSRNP1, ABL2, NR4A2, BTBD19, MS4A7, VSIG4, ADAM28, RHBDF2, C1QB, CD86, IPCEF1, SPP1, SLCO2B1, FCGR1BP, PLK3, HIVEP3, CSF2RA, SFMBT2, TMEM52B, GSTM2, RNASET2, HAVCR2,
CSF1R, GPX1P1, FOSB, NFATC1, EGR1, HBEGF, CCL4L2, ZMYND15, TAMALIN, PLD4, NPIPB4, SLC11A1, IRAK2, ADORA3, ZFP36, PLXDC2, IER5, SNRPFP3, C1QC, BTG2, HNRNPH1P2, OTUD1, ARID5A, RGS1, PER1,
DAGLB, TLR2, CFAP144P1, LTC4S, RASGEF1C, JDP2, TMEM191C, SH3TC1, CHSY1, DNAJB8, RHOB, P2RY12, GLUD1P3, KLF6, GTF2IP20, CLEC7A, SIGLEC10, LPCAT2, LY86, WDR91, GPX1, DOCK4, BIN1, IER2, GARIN5B,
C1QA, ATF3, GOLGA6L7, ADAP2, MAFB, TMEM119, MROH7, ETS2, C3, GTF2IP12, FAM169BP, TNF, DHRS9, RNF151, FRMD4A, LILRB4, BEST1, CD84, GLDN, RTP5, PRR30, TBC1D28, PRM3, FAM187B, NFKBIZ,
ADAM6, ITPRIP, VASH1, RAB20, FOLR2, TUT7, LCP2, LDLRAD4, ACTL7B, GOLGA6L3P, SPATA3, HOMER2P2, GOLGA6L22, NRARP, CCDC188, HLA-DMB, KLHL6, SPATA31A1, LYVE1, CX3CR1, GOLGA6L10, EVX2, NSUN4, NPIPB11, SIGLEC8,
SRGAP2, ICOSLG, GOLGA6L2, H1-7, RILPL2, CCL2, SPRY2, CD74, ITPR2, SPPL2C, GOLGA6L5P, HLA-V, SH3BP2, ZFP36L1, TXNDC2, MYO7A, SLC25A1P3, DUSP6, GOLGA6D, TM6SF1, CCDC185, PDGFB, TREM1, ACTRT2, LPAR5,
DLEU7, BNIP3P37, FGD4, FCGR1CP, PLEK, MSR1, GOLGA6B, CAMTA2, WBP1LP7, TTLL3, A2M, TBC1D3B, KIF2B, CEBPD, SYNDIG1, DUSP1, APOE, CTTNBP2NL, PTPRE, PCSK4, TNFSF18, RASGEF1B, GARIN6, KLF10, HLA-DMA,
TLN2, SPATA31C1, SPATA31D1, OSM, MKNK1, SPATA31F1, POU2AF1, ID2, SZT2, FGD5P1, SPATA31C2, FCAR, CASS4, DUSP8, FOSL2, TBC1D3P2, MROH5, PFN3, CREM, SPATA31D5P, GAL3ST4, PDE1B, UBQLN3, GOLGA6L6, TBXAS1,
TNFSF14, MYH7B, SERTAD1, GOLGA2P6, FBRS, PADI2, PPP1R15A, GPR183, AGRP, NEDD9, MCF2L, TNFRSF13C, NLRP3, SCIN, CYFIP1, PPARD, ELMO1, SOCS6, MS4A14, SCIMP, GARIN3, CLK2P1, IGSF21, SNX9, NPIPB6,
HLA-DRB1, GARIN4, JUND, TSSK2, IRAK3, KRTAP4-11, GARIN1B, CD14, HLA-DRB4, ADAMTSL2, USP36, MERTK, TBC1D3P1, EPB41L2, NAB2, TRIM42, IL18, CCL3L1, GOLGA6L17P, GAA, HOMER2P1, TPPP2, HPCA, OGFRL1, MIPEPP2,
OR2H1, THEMIS2, LRTM3, GOLGA8K, ADGRD2, SRRM5, TRPM2, PLAUR, KCNB1, SHANK1, PRPF40B, DOT1L, FAM238B, HLA-F, CCDC54, TMEM106A, SPATA31A3, RGPD5, LRRC37A6P, CFLAR, NFIL3, CCDC9, BCL2A1, P2RX4, PIM3
